Organism: Homo sapiens
Source: Harmonizome dataset HMDB Metabolites of Enzymes
Set type: metabolite
Association: protein-metabolite associations by manual literature curation
Measurement: association by literature curation

Genes (30):
- APOC2 (apolipoprotein C2)
- CEL (carboxyl ester lipase)
- CES1 (carboxylesterase 1)
- CPT1A (carnitine palmitoyltransferase 1A)
- CPT1B (carnitine palmitoyltransferase 1B)
- CPT2 (carnitine palmitoyltransferase 2)
- DGAT1 (diacylglycerol O-acyltransferase 1)
- DGAT2 (diacylglycerol O-acyltransferase 2)
- GPAT3 (glycerol-3-phosphate acyltransferase 3)
- LIPA (lipase A, lysosomal acid type)
- LIPC (lipase C, hepatic type)
- LIPE (lipase E, hormone sensitive type)
- LIPF (lipase F, gastric type)
- LIPG (lipase G, endothelial type)
- LPL (lipoprotein lipase)
- MGLL (monoglyceride lipase)
- MOGAT1 (monoacylglycerol O-acyltransferase 1)
- MOGAT2 (monoacylglycerol O-acyltransferase 2)
- MOGAT3 (monoacylglycerol O-acyltransferase 3)
- MTTP (microsomal triglyceride transfer protein)
- P4HB (prolyl 4-hydroxylase subunit beta)
- PLB1 (phospholipase B1)
- PLIN4 (perilipin 4)
- PNLIP (pancreatic lipase)
- PNLIPRP1 (pancreatic lipase related protein 1)
- PNLIPRP2 (pancreatic lipase related protein 2 (gene/pseudogene))
- PNLIPRP3 (pancreatic lipase related protein 3)
- PNPLA2 (patatin like domain 2, triacylglycerol lipase)
- PNPLA3 (patatin like domain 3, 1-acylglycerol-3-phosphate O-acyltransferase)
- PNPLA4 (patatin like domain 4, phospholipase and triacylglycerol lipase)

Gene list: TG(16:1(9Z)/18:1(9Z)/20:0)[iso6]
Link: http://www.hmdb.ca/metabolites/HMDB05437
